Organism: Xenopus tropicalis
Source: Gene Ontology annotations
Aspect: biological process
Evidence codes: IBA biological aspect of ancestor

Genes annotated directly: involved in, IBA (5):
LOC116409453 timd4 havcr1 LOC100488536 LOC101732881

Further genes annotated to more specific terms (7):
- xkr4 (XK related 4)
- megf10 (multiple EGF like domains 10)
- xkr7 (X-linked Kx blood group related 7)
- xkr6 (X-linked Kx blood group related 6)
- xkr8 (X-linked Kx blood group related 8)
- adgrb1 (adhesion G protein-coupled receptor B1)
- scarb1 (scavenger receptor class B member 1)

GO term: apoptotic cell clearance
The recognition and removal of an apoptotic cell by a neighboring cell or by a phagocyte.
Identifier: GO:0043277
Synonyms: apoptotic cell removal; efferocytosis; programmed cell clearance
Parent terms: is a phagocytosis
Child terms with annotated genes: engulfment of apoptotic cell (6); recognition of apoptotic cell (1)
